# nucleobase transmembrane transporter activity

Organism: Pseudomonas aeruginosa PAO1
Source: Gene Ontology annotations
Aspect: molecular function
Evidence codes: IEA electronic annotation

Enables the transfer of a nucleobase, any nitrogenous base that is a constituent of a nucleoside, nucleotide, or nucleic acidfrom one side of a membrane to the other.

Genes annotated directly: enables, IEA (7):
PA0166, PA0352, PA1507, PA1519, PA2938, PA4719, uraA

Further genes annotated to more specific terms (1):
- codB (cytosine permease)

Identifier: GO:0015205
Parent terms: is a transmembrane transporter activity
Child terms with annotated genes: purine nucleobase transmembrane transporter activity (6); pyrimidine nucleobase transmembrane transporter activity (2); nucleobase:monoatomic cation symporter activity (1)
